Organism: Drosophila melanogaster
Source: Gene Ontology annotations
Aspect: molecular function
Evidence codes: IBA biological aspect of ancestor; IDA direct assay; ISS sequence or structural similarity

Genes annotated directly (2):
- Art8 (Arginine methyltransferase 8): enables, IDA PMID:22053083
- Art4 (Arginine methyltransferase 4): enables, ISS; IBA

GO term: histone H3R2 methyltransferase activity
Catalysis of the reaction: S-adenosyl-L-methionine + (histone H3)-arginine (position 2) = S-adenosyl-L-homocysteine + (histone H3)-N-methyl-arginine (position 2). This reaction is the addition of a methyl group to the arginine residue at position 2 of histone H3.
Identifier: GO:0070611
Synonyms: histone H3R2 arginine methyltransferase activity; histone methylase activity (H3-R2 specific); histone methyltransferase activity (H3-R2 specific); histone-arginine N-methyltransferase activity (H3-R2 specific); histone-H3R2 methyltransferase activity
Parent terms: is a protein-arginine N-methyltransferase activity; is a histone H3 methyltransferase activity
